# MALATHION

Organism: Homo sapiens
Source: Probes & Drugs

Targets (11):
- ALOX15 (arachidonate 15-lipoxygenase): biochemical pActivity 4.7
- CYP3A4 (cytochrome P450 family 3 subfamily A member 4): biochemical pActivity 6.0
- ACHE (acetylcholinesterase (Yt blood group)): inhibitor
- ACE (angiotensin I converting enzyme): inhibitor; drug target
- FFP: biochemical pActivity 4.4
- HSD17B10 (hydroxysteroid 17-beta dehydrogenase 10): biochemical pActivity 4.95
- BCHE (butyrylcholinesterase): inhibitor
- MTNR1A (melatonin receptor 1A): biochemical pActivity 9.54
- ADORA1 (adenosine A1 receptor): biochemical pActivity 4.94
- ALDH1A1 (aldehyde dehydrogenase 1 family member A1): biochemical pActivity 5.25
- CHRM1 (cholinergic receptor muscarinic 1): cellular pActivity 4.57
